PMC3432702-NIHMS390374-supplement-1.pdf-16-BRAF BRAF
Homo sapiens, Enrichr library Rummagene kinases

Study: PMC3432702
Set type: gene sets mined from supplementary tables of open-access papers
Resource: https://rummagene.com/

Genes (23):
COL3A1 COL4A5 COL11A1 ADAMTS20 BRINP3 CD163 SPHKAP CSMD2 COL5A1 RP1 DSG4 COL14A1 SI DCC RELN SCN10A ADAM7 ADAMTS18 PTPRD MUC17 XDH SACK1B ANK3
